Organism: Homo sapiens
Source: Harmonizome
Statements describing functions of genes distilled from biomedical publications

immunosubunits: PML, RARA, SPI1
glu291: CCR2, CCR5
gle1ip6: DDX19B, GLE1
nabpaclitaxel: ERBB2, VEGFA
gammadeltatcrcd3: CD3G, TRD, TRG
nherf1ebp50: OPRK1, SLC9A3, NHERF1
dropletbound: ABHD5, PNPLA2
pcp2: CDH1, CTNNB1, PCP2, PTPRU
  Purkinje cell protein 2.  (NCBI Entrez Gene Database, 126006)
rs1800875: CMA1, IGHE
claudin7associated: CD44, CLDN7, EPCAM, TSPAN8
cep135: CPAP, CEP135, CEP250, DCTN2, SASS6
  centrosomal protein 135kDa. This gene encodes a centrosomal protein, which acts as a scaffolding protein during early centriole biogenesis, and is also required for centriole-centriole cohesion during interphase. Mutations in this gene are associated with autosomal recessive primary microcephaly-8. [provided by RefSeq, Jun 2012] (NCBI Entrez Gene Database, 9662)
catsper: CATSPER1, CATSPER2, KCNMA1, TEKT2
transinfection: ACKR1, CLEC4M
crac1: GREM1, SMAD7
ankyrinbdependent: ANK2, CACNA1D
osteopontincd44: CD44, CEP55, SPP1
alphaintegrin: CIB1, RAB21
hrheb: RHEB, TPT1
prb2130: ESR2, RBL2
cyp7b: CYP7B1, ESR2
amer2eb1apc: AMER2, APC, MAPRE1
slc38a3: LTF, SLC38A3
  solute carrier family 38, member 3.  (NCBI Entrez Gene Database, 10991)
c2362f: ADAMTS13, VWF
anapc1dependent: ANAPC1, EYA1
pik3cap110alpha: CSF1, ITGA5, MIR148B, NRAS, PIK3CA, ROCK1
serpinb2: RB1, SERPINB2, SERPINE1
  serpin peptidase inhibitor, clade B (ovalbumin), member 2.  (NCBI Entrez Gene Database, 5055)
lncapr: DNMT3A, TRDMT1
alphaactinins: ACTN1, ACTN4, CDC73
spink1cftr: CFTR, SPINK1
top2beta: DCLRE1B, TOP2A, TOP2B

Collection: GeneRIF Biological Term Annotations
